Organism: Homo sapiens
Source: Harmonizome dataset DISEASES Text-mining Gene-Disease Association Evidence Scores
Set type: disease
Association: gene-disease associations from automated text-mining of biomedical literature
Measurement: association by text-mining

Genes (577):
VIM, GAD2, MAPT, CAMP, SGCE, HS1BP3, LINGO1, AMPH, TOR1A, THAP1, GCH1, DRD3, CBS, LRRK2, ATP1A3, DRD2, PRRT2, PNKD, SLITRK1, GNAL, GCDH, FUS, GAD1, GRN, H1-2,
LINGO2, OMD, TH, IMMP2L, SNCA, ANO3, BTBD9, PANK2, GAMT, YWHAQ, TAF1, GPHN, SLC6A3, DNAJC13, CIZ1, C9orf72, TARDBP, OFCC1, STX6, RD3, DRD4, IGLON5, HTT, SPR, TAF1L,
ATP13A2, DRD5, TDO2, PINK1, DBH, PORCN, SLC18A2, FMR1, CCDC125, KCTD18, GABARAP, PANK1, CHMP2B, MOBP, APOE, FTL, SLC6A4, ACHE, PRKN, GABRA4, MTFP1, SCNM1, HTR1A, ADD2, COMT,
SKOR1, KANSL1, SMUG1, KCNJ5-AS1, GPR63, KLHL32, OR4Q3, H1-4, SLC2A1, CHAT, PVALB, IGKV1-17, ADPRHL1, SLC9D1, KCTD3, NADK, LINGO4, DCUN1D2, VPS13A, GIGYF2, DNAL4, HTR2A, DPYSL5, HTR2C, SLC1A2,
SOD2, ADRA2A, AKAP17A, ADAMTS2, LRRC37A4P, GABRR3, CP, PRKRA, MAOB, PNP, CRYAB, LAPTM4A, DDC, RTN4R, HEPACAM2, HTRA2, MRPL3, PGAM5, PHF1, SNCB, IREB2, CALB1, CAT, PABPC5, KEL,
USP3, SNCAIP, MANF, VCP, SPATS2L, GRIN2B, CYP2D6, PUM2, HIP1R, DLGAP3, PLA2G6, CNTNAP2, MAP4, MAP2, DNAH8, MAP2K5, FGF14, TAGLN3, FTH1, LRRC37A, LRRC37A3, ATXN3, CYP2D7, UBB, PARK7,
TUBB6, NKX2-1, PITX3, DCTN1, DYNC2I1, NDUFB11, GABRQ, CRHR1, GABBR1, COPS2, CCDC62, RPGRIP1L, BDNF, CACNG3, CSNK1G2, MECR, SYNE3, CHRNA4, ZFAND2A, HCRT, HCAR1, GRM5, CBLN2, NGLY1, ACAD8,
CHRNA7, SPPL2C, JPH3, ACP1, DST, AK1, BCHE, SLC6A2, CNR1, MAOA, PCBD1, NKG7, MAB21L1, ALG9, PDE8B, DPP6, FRMD7, ASS1, DRD1, MICU1, SLC20A2, NTS, FXYD3, ADRA2C, GNG7,
MRPL49, RRN3, PSPC1, CRABP2, NONO, HOMER3, SLC25A22, KCNJ14, ATP7B, GDNF, GABRR2, GYPE, HYI, TPH1, ALDH9A1, TSR2, GLYR1, TPH2, SGCZ, GBA1, SYT12, GSK3B, GSK3A, AP4M1, PTS,
ACO2, HNMT, KCNA6, UPB1, MICA, COA8, FGA, TRAK1, UBA52, SLC18A3, COXFA4, PNMA2, C19orf33, HMOX1, CS, TGM1, FARP1, ARPP19, VPS35, PTPRD, NUDT10, ADNP, GABRR1, TBCD, TAF15,
ATXN2, TIMM23, STOM, SLC6A8, GINS2, CSAD, CSNK1D, SNCG, MYOM1, BCO1, GABRG1, MEIS1, MECP2, NALCN, LGI1, ATP2C2, PLCB4, KCNT1, SYT11, SRSF10, EFS, ZC3H13, LHX8, HTR7, STXBP5,
DNAJB1, SUOX, RBM14, LEO1, ZFYVE1, CASP3, GFAP, CHRFAM7A, FTMT, CRH, SLC11A2, CDK5, CDIP1, PPP1R1B, EIF2AK3, POMC, GABRG3, NPS, HLA-DRB5, ATG4C, GRM4, ACMSD, SGSH, PDE1B, ATP7A,
HTR3B, BAG5, LHX6, KCNJ4, ARFGEF2, GABRA3, ZFPM1, GRIN3B, SAMD9, TGM2, PEX16, ADORA2A, SLC1A3, CACNA1G, MAG, HTR2B, RBPMS, ETFB, NEFH, EN1, PSEN1, SLCO1A2, SON, RHBDL1, TSR1,
HTR1D, PTEN, CHGB, TAC1, GRIN3A, HTR5A, EIF4G1, GSTM5, SURF1, NRCAM, ATCAY, SFTPC, HPRT1, SYP, HERC1, MAPK14, OAZ3, ING2, MMRN1, SETX, PRICKLE1, GOSR2, CAMKV, APP, MNT,
SOCS6, GABRB3, DCAF17, TTBK2, TOMM20, MID2, CDNF, NRTN, GRIN2A, TRA2B, NGF, PAWR, GABRB2, PURA, SQSTM1, SERPINA2, RPS26, FOXC2, ABCC11, COL8A1, QDPR, SLC19A3, C19orf12, SNAP91, MAPK13,
NSF, NDUFV2, MBP, ALDH5A1, SLC39A8, GLRA1, REEP1, MAPRE2, TUBB2A, PTPN12, LMX1B, MCCC1, MAPK1IP1L, NLGN4X, ARRB2, APBA2, CSF2RA, SECISBP2, ING3, TF, NR0B1, SLC39A14, ELAVL3, CHM, TAP1,
NEFM, AUTS2, HLA-DRB4, TFDP1, PGK1, GABRE, LRPPRC, BIN1, UBC, PKLR, ROBO3, TUBB, HCN1, HERC2, STX1B, AK5, PPP2R2B, SYN1, RPS27A, CDK13, RFXANK, L2HGDH, FOS, HCRTR1, AFG3L2,
DLST, SST, H1-5, SH3GL2, FOXG1, MCRIP2, PRNP, PER1, PDSS2, AADAT, MAP6, CYP2C19, FOXP2, CNTN2, CA4, TRAPPC9, TMEM106B, GAN, ROBO4, GRIN1, KYAT1, GSR, HM13, DYNLRB1, RGS2,
B4GALNT2, SOX18, CADM1, ZNF77, BBS1, CLCN1, DAND5, TOX, F3, RDH11, FOXC1, SRCIN1, ANO1, GSN, LAMB2, PER3, NDUFS4, SULT2B1, LIG3, CALB2, HSPG2, NRG1, TIMM8A, NOTCH1, GABRA1,
STK39, PPT2, LAD1, TAS1R1, ADORA1, ANK3, ADRB2, KCNA2, FGF20, GJD2, HRC, LHB, AKR7A2, RGMB, TPO, FRS2, SCG2, TTN, PDXK, G6PD, CYP2C9, ABCB6, CTBS, SMURF2, TPPP,
PLAAT4, SLC25A3, FKBP4, WDR11, PSMD4, TREM2, SLC6A6, AR, KCNC1, HLA-DRB1, MATN3, ADCY3, CDR2, LST1, PTBP2, ACP2, DPP10, ELANE, AMD1, FBXO7, INS, HNRNPA1, ST13, C1QB, MGP,
GPX5, GPX4, CYP1A2, SLC1A1, CDR1, MYO6, RCVRN, WNT3, ALAD, GPX1, CYP2C8, NPC1, A2M, MIXL1, HNRNPA2B1, SLC6A7, ANPEP, LRG1, PNMA1, PHF6, TRPV4, EWSR1, CSNK2A1, PAF1, RNF31,
FEN1, OPA1, OPRM1, ELP1, MIR137, MIR96, AGL, GPR15, MT3, ALDOA, CNP, TFCP2, RET, DDB2, PDHX, PRSS21, GRM1, TAF8, ADH1B, CLN3, HSPD1, PER2, AZU1, AFF2, SNAP23,
CYP1B1, CLDN11

Set: movement disease
